# NCIH2009 LUNG TenPx19

Organism: Homo sapiens
Source: Enrichr library CCLE Proteomics 2020
Set type: proteins with high abundance in a cell line or tissue by mass spectrometry
Resource: https://portals.broadinstitute.org/ccle

Genes (559):
ABCG2, ABHD13, ABHD15, ABHD17C, ABHD5, ABRAXAS1, ACAA1, ACADM, ACBD4, ACCS, ACP6, ADAM15, ADAR, ADGRG1, ADGRV1, AEBP2, AFAP1, AGPS, AKAP1, AKAP8, AKIRIN2, ALDH1B1, ALX1, AMER1, ANAPC10,
ANKLE2, APOA1, AQP1, AREG, ARGLU1, ARHGEF26, ARHGEF38, ARID1A, ARID4A, ARMC1, ARSD, ATAD5, ATP1A2, ATPSCKMT, ATXN7L3, B3GALNT1, B3GNT2, B3GNT9, B4GALT3, BARD1, BASP1, BAZ2B, BCL7B, BCL7C, BCLAF3,
BDP1, BHLHE41, BLZF1, BMERB1, BOD1L1, BOLA3, BPTF, BRD2, BRD3, BRD8, BRSK2, BSG, BSPRY, C1orf210, C1QTNF6, C2CD4C, CARD19, CASK, CBX1, CBX5, CCAR1, CCDC127, CCDC14, CCDC149, CCDC66,
CCDC97, CCNYL1, CD274, CDC73, CDH1, CDH3, CDK10, CDK12, CDX2, CENPH, CENPK, CENPQ, CEP131, CEP135, CEP15, CEP290, CEP350, CEP89, CFTR, CGB2, CHAMP1, CHCHD3, CHD6, CHP1, CHPT1,
CHST11, CIB1, CLK1, CMC1, CNTN1, CNTROB, COL6A1, COL6A6, COP1, COX16, CPD, CPSF2, CPSF6, CPT2, CRYBG1, CTBP1, CTNNB1, CWC22, CWC25, CXorf49, DAB1, DBP, DCHS2, DDRGK1, DISC1,
DLG1, DLG2, DLG3, DNAJC3, DNTTIP1, DOT1L, DPY30, DTX2, DYNLL2, EIF2AK3, ELAVL1, ELL, ELL2, ELL3, ELOVL4, ELOVL6, EMB, EMC8, EME1, EML5, ENDOG, EPC2, EPCAM, EPHA1, ERCC5,
ERCC8, ERLEC1, EVA1A, EVPL, EWSR1, EXOSC1, EXOSC8, EZH1, EZH2, F7, FABP2, FAM171A1, FAM194C, FAM3C, FAM50B, FBXO11, FDX1, FGD4, FGFR1OP2, FKBP8, FLRT2, FMO3, FMO4, FOXK2, FRMD4B,
FRMD5, FRMPD3, FUBP3, FURIN, GAP43, GATAD1, GCSH, GEN1, GGT5, GJC1, GLE1, GLIS3, GLS2, GOLGB1, GOLM1, GOLPH3, GON4L, GOSR1, GPATCH1, GPATCH3, GPR180, GPX1, GRPEL1, GRSF1, GSE1,
GUF1, GULP1, H2AC18, HCCS, hCG 1988162, HDGFL2, HDHD3, HIRA, HLA-G, HMOX2, HNRNPA3, HNRNPH2, HNRNPL, HNRNPLL, HPCA, HPCAL1, ICE2, IER5, IFFO2, IFI16, IL1R1, IL27RA, IMMT, ING1, INSIG2,
INTS13, INVS, ISY1, ITGA2B, ITGA6, ITGB2, ITGB4, ITGB6, JCAD, JOSD1, KCTD10, KCTD13, KDM3A, KIAA1958, KIF18A, KIF20B, KIF23, KLHL15, KMT2C, KRAS, KRCC1, L1RE1, LAMC2, LARP4, LCORL,
LDOC1, LENG8, LIFR, LIG3, LIG4, LIN52, LIN7A, LIN7C, LMNA, LMNB2, LMO4, LNP, LPCAT1, LRRC7, LRWD1, LTAP1, LY6K, LY96, LYAR, LYN, LYPD3, MACF1, MAGEB1, MAP7D2, MATR3,
MBD3, MBP, MED10, MED11, MED13, MED15, MED22, MED28, MED29, MED30, MED9, MEGF9, MEIOC, MELTF, MIB1, MIGA1, MIGA2, MIMS1, MINK1, MKRN1, MLF1, MLLT1, MORC3, MPHOSPH8, MPND,
MPRIP, MSANTD3, MTFR2, MTRF1, MUC1, MYPOP, MYSM1, NACC2, NAGS, NCKAP5, NDUFAF7, NETO2, NEU1, NF2, NFU1, NICOL1, NLGN2, NSD2, NSRP1, NSUN2, NTRK2, NUCLEOLIN, NUP42, NUP54, NUP58,
NUP62, NUP88, NXF2, OCIAD1, OCIAD2, ODF2, OXNAD1, PAF1, PAH, PARS2, PBRM1, PCDH10, PCDH18, PCDH7, PCDHB13, PCDHGB2, PCF11, PCGF5, PDC, PDCD6, PDE3B, PDE6C, PEX6, PHF12, PHF3,
PHF8, PIAS3, PIPOX, PLA2G4F, PLAT, PLAU, PLEKHA5, PNISR, PNKP, PNPLA4, POC1B, POLB, POLDIP2, POLK, PPHLN1, PPIG, PPIL4, PPL, PPP4R3B, PRADC1, PROM2, PRPF3, PRPF4, PRPF40A, PRRG1,
PSG3, PSPC1, PTBP1, PTN, PTPRE, RAB14, RAB20, RABL3, RAC2, RACGAP1, RAD21, RANBP2, RARA, RBBP7, RBBP8NL, RBM15B, RBM25, RBM39, RBMX2, RCOR1, REM1, RESF1, RFC1, RFWD3, RGPD5,
RGS14, RHPN2, RIF1, RNF2, RNF223, RNFT1, RNFT2, SACK1A, SACK1B, SCEL, SCNN1B, SCP2, SDHA, SDHAF2, SELENOF, SEMA4B, SEMA4D, SENP2, SGF29, SH3RF2, SH3RF3, SHISA4, SHROOM4, SIKE1, SIPA1,
SKI, SKIL, SLC16A3, SLC25A17, SLC39A4, SLC44A4, SLC4A1AP, SLC6A6, SLC9D1, SLCO2A1, SLFN13, SLITRK5, SLMAP, SLTM, SLX4, SMARCC2, SMIM1, SNAI2, SNRNP48, SNRNP70, SNRPB, SNRPC, SNRPD3, SNX30, SOAT1,
SOWAHD, SOX1, SOX17, SOX6, SP140, SPAG17, SPEG, SPIN1, SPINT1, SPOP, SPOPL, SPRY2, SPTY2D1, SST, SSX1, ST14, SUDS3, SUMO1, SYT11, TACO1, TADA2A, TAF8, TAPT1, TASOR, TBX18,
TCERG1, TCL1A, TDRKH, TEC, TEX2, TF, TGFA, THOC7, TIMM13, TIMM17A, TIMP2, TLK1, TMC4, TMC5, TMEM106A, TMEM92, TMF1, TMPRSS11E, TNFRSF1A, TNFSF9, TOMM40, TOMM6, TOR1AIP1, TOR1AIP2, TP53,
TRERF1, TRIM11, TRIM8, TRIOBP, TRIT1, TRMT1L, TRMT2B, TTC33, TTC7A, TWSG1, TXNDC12, U2AF1, U2AF2, UACA, UBAC2, UBN1, UBXN4, UCHL5, UHRF2, ULBP2, ULBP3, UQCC6, USP1, UVSSA, VAMP8,
VAPA, VDR, VEGFC, VWA3B, WAPL, WDR83, WNT5B, WRNIP1, XAGE1A, ZBTB7B, ZC3H13, ZC3H18, ZCRB1, ZFR, ZGPAT, ZMYND8, ZNF114, ZNF274, ZNF302, ZNF326, ZNF331, ZNF35, ZNF445, ZNF561, ZNF606,
ZNF638, ZNF658, ZNF66, ZNF687, ZNF836, ZNF93, ZNRF1, ZRSR2, ZSCAN9
